Phenotype: abnormal node of Ranvier morphology
Species: Mus musculus
Database: Mouse Genome Informatics, Mammalian Phenotype annotations of single-gene genotypes
Description: any structural anomaly of the short unmyelinated segments of an axon between myelinated segments, where voltage gated channels accumulate and regenerate an action potential as it is conducted along the axon
Identifier: MP:0010732
Synonyms: abnormal node
Parent terms: is a abnormal axon morphology

Genes whose perturbation gives this phenotype (5):
- Cntnap1 (contactin associated protein-like 1): Cntnap1<shm>/Cntnap1<shm> PMID:19816196
- Hspg2 (perlecan (heparan sulfate proteoglycan 2)): Hspg2<tm1Soni>/Hspg2<tm1Soni> PMID:22449950
- Nrcam (neuronal cell adhesion molecule): Nrcam<m1J>/Nrcam<m1J> PMID:28355569
- Sh3tc2 (SH3 domain and tetratricopeptide repeats 2): Sh3tc2<tm1.1Rchr>/Sh3tc2<tm1.1Rchr> PMID:19805030
- Slc25a46 (solute carrier family 25, member 46): Slc25a46<atc>/Slc25a46<atc> PMID:28376086
